Organism: Homo sapiens
Source: Enrichr library PFOCR Pathways 2023
Set type: genes read from a pathway figure of a published paper
Resource: https://pfocr.wikipathways.org/

Genes (14):
- BAD (BCL2 associated agonist of cell death)
- ULK1 (unc-51 like autophagy activating kinase 1)
- GNAL (G protein subunit alpha L)
- BAX (BCL2 associated X, apoptosis regulator)
- ATG12 (autophagy related 12)
- ATG13 (autophagy related 13)
- CASP3 (caspase 3)
- CASP9 (caspase 9)
- AMBRA1 (autophagy and beclin 1 regulator 1)
- ATG5 (autophagy related 5)
- ULK2 (unc-51 like autophagy activating kinase 2)
- ATG14 (autophagy related 14)
- ATG101 (autophagy related 101)
- NRBF2 (nuclear receptor binding factor 2)

Set: PMC7924042 F9
Study: PMC7924042
